# plasma membrane of cell tip

Organism: Candida dubliniensis CD36
Source: Gene Ontology annotations
Aspect: cellular component
Evidence codes: IEA electronic annotation

The portion of the plasma membrane surrounding the cell tip.

Genes annotated directly: located in, IEA (5):
- GSC1 (1,3-beta-glucan synthase)
- FLC2 (flavin adenine dinucleotide transporter)
- STE3 (Ste3p)
- WSC1 (Wsc1p)
- PTR22 (Ptr22p)

Identifier: GO:0031520
Synonyms: 'plasma membrane, cell tip'
Parent terms: is a plasma membrane region; part of cell tip
